microRNA set: SLC25A17
Species: Homo sapiens
Database: miEAA, miRTarBase mature

microRNAs (10):
- hsa-miR-196a-5p
- hsa-miR-526b-5p
- hsa-miR-642a-5p
- hsa-miR-766-5p
- hsa-miR-4469
- hsa-miR-2276-5p
- hsa-miR-6892-3p
- hsa-miR-4433a-3p
- hsa-miR-4496
- hsa-miR-4768-3p
